PT 1
Homo sapiens, Probes & Drugs

Targets (4):
- PRKAB1 (protein kinase AMP-activated non-catalytic subunit beta 1): biochemical pActivity 6.52
- PRKAA2 (protein kinase AMP-activated catalytic subunit alpha 2): biochemical pActivity 6.52
- PRKAG1 (protein kinase AMP-activated non-catalytic subunit gamma 1): biochemical pActivity 6.52
- PRKAA1 (protein kinase AMP-activated catalytic subunit alpha 1): biochemical pActivity 5.1; cellular pActivity 5.05
